# familial isolated deficiency of vitamin E

Organism: Mus musculus
Source: Alliance of Genome Resources disease annotations
Evidence codes: IEA electronic annotation; TAS traceable author statement

A vitamin metabolic disorder characterized by progressive spino-cerebellar ataxia, loss of proprioception, areflexia, and marked deficiency in vitamin E that has material basis in homozygous or compound heterozygous mutation in the TTPA gene on chromosome 8q12.

Associated genes (1):
- Ttpa (tocopherol (alpha) transfer protein): implicated, TAS (Ttpa<tm1Far>) PMID:11095717; TAS (Ttpa<tm1Hsz>) PMID:11076932 | implicated via orthology, IEA based on TTPA (Hsa)

Identifier: DOID:0090028
Synonyms: ataxia and retinitis pigmentosa with isolated vitamin E deficiency; ataxia with isolated vitamin E deficiency; ataxia with vitamin E deficiency; AVED; familial isolated vitamin E deficiency; Friedreich ataxia phenotype with selective vitamin E deficiency
Parent terms: is a vitamin metabolic disorder; is a autosomal recessive cerebellar ataxia; is a Vitamin E Deficiency
